hippocampus atrophy
Mus musculus, Mouse Genome Informatics, Mammalian Phenotype annotations of single-gene genotypes

acquired diminution of the size of the hippocampus associated with wasting as from death and reabsorption of cells, diminished cellular proliferation, decreased cellular volume, pressure, ischemia, malnutrition, reduced function or malfunction, or hormonal change

Identifier: MP:0030003
Synonyms: atrophic hippocampus; hippocampal atrophy
Parent terms: is a small hippocampus

Genes whose perturbation gives this phenotype (5):
- Bicd2 (BICD cargo adaptor 2): Bicd2<tm1.1Hgrd>/Bicd2<tm1.1Hgrd> PMID:24614806
- Gmnc (geminin coiled-coil domain containing): Gmnc<tm1.1Strc>/Gmnc<tm1.1Strc> PMID:26933123
- Trappc9 (trafficking protein particle complex 9): Trappc9<em1Xyli>/Trappc9<em1Xyli> PMID:33208359
- Eef1d (eukaryotic translation elongation factor 1 delta): Eef1d<tm1.2Mkma>/Eef1d<tm1.2Mkma> PMID:30333725
- Clcn3 (chloride channel, voltage-sensitive 3): Clcn3<tm1Suc>/Clcn3<tm1Suc> PMID:12059962
